# Avascular Necrosis, CTCAE

Organism: Homo sapiens
Source: DisGeNET, all sources
Class: Finding

Score 0.1 to 0.3 (41):
- FAS (Fas cell surface death receptor)
- ARSB (arylsulfatase B)
- C4A (complement C4A (Chido/Rodgers blood group))
- CA2 (carbonic anhydrase 2)
- SCARB2 (scavenger receptor class B member 2)
- CLCN7 (Cl-/H+ antiporter 7)
- CCR1 (C-C motif chemokine receptor 1)
- COL2A1 (collagen type II alpha 1 chain)
- DKC1 (dyskerin pseudouridine synthase 1)
- EXT1 (exostosin glycosyltransferase 1)
- EXT2 (exostosin glycosyltransferase 2)
- GBA1 (glucosylceramidase beta 1)
- HBB (hemoglobin subunit beta)
- HLA-B (major histocompatibility complex, class I, B)
- HPGD (15-hydroxyprostaglandin dehydrogenase)
- IL10 (interleukin 10)
- IL12A (interleukin 12A)
- MEFV (MEFV innate immunity regulator, pyrin)
- PARN (poly(A)-specific ribonuclease)
- PTPN11 (protein tyrosine phosphatase non-receptor type 11)
- SLCO2A1 (solute carrier organic anion transporter family member 2A1)
- STAT4 (signal transducer and activator of transcription 4)
- TERC (telomerase RNA component)
- TERT (telomerase reverse transcriptase)
- TLR4 (toll like receptor 4)
- KLRC4 (killer cell lectin like receptor C4)
- ELP1 (elongator acetyltransferase complex subunit 1)
- USP8 (ubiquitin specific peptidase 8)
- TINF2 (TERF1 interacting nuclear factor 2)
- RTEL1 (regulator of telomere elongation helicase 1)
- ERAP1 (endoplasmic reticulum aminopeptidase 1)
- WRAP53 (WD repeat containing antisense to TP53)
- NOP10 (NOP10 ribonucleoprotein)
- NHP2 (NHP2 ribonucleoprotein)
- CDH23 (cadherin related 23)
- USB1 (U6 snRNA biogenesis phosphodiesterase 1)
- CTC1 (CST telomere replication complex component 1)
- IL23R (interleukin 23 receptor)
- SH3PXD2B (SH3 and PX domains 2B)
- UBAC2 (UBA domain containing 2)
- IL12A-AS1 (IL12A antisense RNA 1)

UMLS: C4553018
